Phenotype: abnormal craniofacial bone morphology
Species: Mus musculus
Database: Mouse Genome Informatics, Mammalian Phenotype annotations of single-gene genotypes
Description: any structural anomaly of the cranial or facial bones
Identifier: MP:0002116
Synonyms: skeletal: craniofacial defects
Parent terms: is a abnormal craniofacial morphology; is a abnormal axial skeleton morphology
Child terms with annotated genes: abnormal cranium morphology (919); abnormal middle ear ossicle morphology (59); abnormal palate bone morphology (55); abnormal craniofacial suture morphology (77); craniofacial hyperostosis (6)
Further genes annotated only to more specific terms: 867

Genes whose perturbation gives this phenotype (67):
- Dph1 (diphthamide biosynthesis 1): Dph1<tm1Bhr>/Dph1<tm1Bhr> PMID:14744934; Dph1<tm2Bhr>/Dph1<tm2Bhr> PMID:14744934
- Zeb1 (zinc finger E-box binding homeobox 1): Zeb1<tm2Yhi>/Zeb1<tm2Yhi> PMID:9389660
- Ltbp3 (latent transforming growth factor beta binding protein 3): Ltbp3<tm1Bdvc>/Ltbp3<tm1Bdvc> PMID:11790802
- Nfix (nuclear factor I/X): Nfix<tm1Aes>/Nfix<tm1Aes> PMID:17353270
- Tgfb2 (transforming growth factor, beta 2): Tgfb2<tm1Doe>/Tgfb2<tm1Doe> PMID:9217007
- Hoxa2 (homeobox A2): Hoxa2<tm1Ipc>/Hoxa2<tm1Ipc> PMID:16221728
- Acvr2a (activin receptor IIA): Acvr2a<tm1Zuk>/Acvr2a<tm1Zuk> PMID:7885474
- Pkd1 (polycystin 1, transient receptor potential channel interacting): Pkd1<tm1Rsa>/Pkd1<tm1Rsa> PMID:11593033
- Cdkn1c (cyclin dependent kinase inhibitor 1C): Cdkn1c<tm1Bbd>/Cdkn1c<tm1Bbd> PMID:9136926
- Prkar1a (protein kinase, cAMP dependent regulatory, type I, alpha): Prkar1a<tm1.1Geno>/Prkar1a<+> PMID:27589370
- Foxc2 (forkhead box C2): Foxc2<tm1Miu>/Foxc2<tm1Miu> PMID:9409679
- Phex (phosphate regulating endopeptidase homolog, X-linked): Phex<Hyp-2J>/Y PMID:15029877; Phex<Hyp-Duk>/Y PMID:15029877
- Apaf1 (apoptotic peptidase activating factor 1): Apaf1<Gt(IRESBetageo)XIX18Pgr>/Apaf1<Gt(IRESBetageo)XIX18Pgr> PMID:9753320
- Pds5b (PDS5 cohesin associated factor B): Pds5b<tm1Jmi>/Pds5b<tm1Jmi> PMID:17652350
- Slc35d1 (solute carrier family 35 (UDP-glucuronic acid/UDP-N-acetylgalactosamine dual transporter), member D1): Slc35d1<tm1Hko>/Slc35d1<tm1Hko> PMID:17952091
- pn (pugnose): pn/pn
- Irf6 (interferon regulatory factor 6): Irf6<tm1Mjd>/Irf6<tm1Mjd> PMID:17041603
- Tbx1 (T-box 1): Tbx1<tm2Bem>/Tbx1<tm2Bem> PMID:16452092
- Sall4 (spalt like transcription factor 4): Sall4<tm1Brd>/Sall4<+> PMID:17216607
- Dlx5 (distal-less homeobox 5): Dlx5/Dlx6<tm1Levi>/Dlx5/Dlx6<tm1Levi> PMID:12434331
- pc (phocomelic): pc/pc
- Gja1 (gap junction protein, alpha 1): Gja1<M1Jrt>/Gja1<+> PMID:16155213
- Shh (sonic hedgehog signaling molecule): Shh<tm1Chg>/Shh<tm1Chg> PMID:8837770
- Pax6 (paired box 6): Pax6<Sey>/Pax6<Sey> PMID:9363853; Pax6<Sey-Neu>/Pax6<Sey-Neu> PMID:9363853
- Foxn3 (forkhead box N3): Foxn3<Gt(XE749)Byg>/Foxn3<Gt(XE749)Byg> PMID:20691664
- Ank (progressive ankylosis): Ank<tm1.1Ejr>/Ank<+> PMID:19257826
- Nipbl (NIPBL cohesin loading factor): Nipbl<Gt(RRS564)Byg>/Nipbl<+> PMID:19763162
- Acan (aggrecan): Acan<cmd>/Acan<cmd>
- Col2a1 (collagen, type II, alpha 1): Col2a1<tm1(SOX9)Crm>/Col2a1<+> PMID:15132997
- Gas1 (growth arrest specific 1): Gas1<tm1Fan>/Gas1<tm1Fan> PMID:17525797
- Src (src proto-oncogene, non-receptor tyrosine kinase): Src<tm1Sor>/Src<tm1Sor> PMID:1997203
- Nedd4 (neural precursor cell expressed, developmentally down-regulated 4): Nedd4<Gt(XA209)Byg>/Nedd4<Gt(XA209)Byg> PMID:24080509
- Sh3bp2 (SH3-domain binding protein 2): Sh3bp2<tm1Bjro>/Sh3bp2<tm1Bjro> PMID:17218256
- Chuk (conserved helix-loop-helix ubiquitous kinase): Chuk<tm1Aki>/Chuk<tm1Aki> PMID:10195895; Chuk<tm1Ver>/Chuk<tm1Ver> PMID:10346820
- Tshz1 (teashirt zinc finger family member 1): Tshz1<tm1Core>/Tshz1<tm1Core> PMID:17586487
- Mfsd12 (major facilitator superfamily domain containing 12): Mfsd12<gr>/Mfsd12<gr>
- Ankrd11 (ankyrin repeat domain 11): Ankrd11<Yod>/Ankrd11<+> PMID:17986521
- Chsy1 (chondroitin sulfate synthase 1): Chsy1<tm1Lex>/Chsy1<tm1Lex> PMID:22280990
- Runx2 (runt related transcription factor 2): Runx2<tm1Gss>/Runx2<tm1Gss> PMID:11438701
- Dlx6 (distal-less homeobox 6): Dlx5/Dlx6<tm1Levi>/Dlx5/Dlx6<tm1Levi> PMID:12434331
- Fgfr1 (fibroblast growth factor receptor 1): Fgfr1<tm2.1Cxd>/Fgfr1<tm2.1Cxd> PMID:10942429; Fgfr1<tm2.1Cxd>/Fgfr1<+> PMID:10942429; Fgfr1<tm2Jrt>/Fgfr1<tm2Jrt> PMID:9694798; 4 more
- Br (brachyrrhine): Br/Br<+> PMID:8379293
- Nkx3-2 (NK3 homeobox 2): Nkx3-2<tm1Tno>/Nkx3-2<tm1Tno> PMID:10886375
- Pkdcc (protein kinase domain containing, cytoplasmic): Pkdcc<tm1.1Mask>/Pkdcc<tm1.1Mask> PMID:19465597
- Tcf15 (transcription factor 15): Tcf15<tm1Eno>/Tcf15<tm1Eno> PMID:8955271
- Axin1 (axin 1): Axin1<Fu>/Axin1<+> PMID:13340237; Axin1<Fu>/Axin1<Fu> PMID:21003499
- Fgf18 (fibroblast growth factor 18): Fgf18<tm1Dor>/Fgf18<tm1Dor> PMID:11937493
- Bbs5 (Bardet-Biedl syndrome 5): Bbs5<tm1a(EUCOMM)Wtsi>/Bbs5<tm1a(EUCOMM)Wtsi> PMID:33560420; Bbs5<tm1a(EUCOMM)Wtsi>/Bbs5<+> PMID:33560420
- Hand2 (heart and neural crest derivatives expressed 2): Hand2<tm1Majh>/Hand2<tm1Majh> PMID:18501887
- Pbx1 (pre B cell leukemia homeobox 1): Pbx1<tm1Mlc>/Pbx1<tm1Mlc> PMID:11566859
- Six1 (sine oculis-related homeobox 1): Six1<tm1Mair>/Six1<tm1Mair> PMID:12834866
- Foxc1 (forkhead box C1): Foxc1<tm1Blh>/Foxc1<tm1Blh> PMID:9635428; Foxc1<ch>/Foxc1<ch>
- Piga (phosphatidylinositol glycan anchor biosynthesis, class A): Piga<tm1.1Tak>/Piga<+> PMID:10092065
- Ednra (endothelin receptor type A): Ednra<tm2.1Hku>/Ednra<tm3(Ednrb)Hku> PMID:18199583; Ednra<tm3(Ednrb)Hku>/Ednra<tm3(Ednrb)Hku> PMID:18199583; Ednra<tm2Hku>/Ednra<tm3(Ednrb)Hku> PMID:18199583
- Memo1 (mediator of cell motility 1): Memo1<m1Will>/Memo1<m1Will> PMID:26746790
- Pax9 (paired box 9): Pax9<tm1.1(Osr2)Jian>/Pax9<tm1.1(Osr2)Jian> PMID:21420399
- Disp1 (dispatched RND transporter family member 1): Disp1<tm1Amc>/Disp1<tm1Amc> PMID:15269168; Disp1<icb>/Disp1<tm1Amc> PMID:15269168
- Pax1 (paired box 1): Pax1<un-ex>/Pax1<un-ex>
- Tmem94 (transmembrane protein 94): Tmem94<em1Mcvm>/Tmem94<em1Mcvm> PMID:30526868
- Zmpste24 (zinc metallopeptidase, STE24): Zmpste24<tm1Sgy>/Zmpste24<tm1Sgy> PMID:12235369
- Tcof1 (treacle ribosome biogenesis factor 1): Tcof1<tm1Mjd>/Tcof1<+> PMID:10888597
- Tnfsf11 (tumor necrosis factor (ligand) superfamily, member 11): Tnfsf11<gum>/Tnfsf11<gum> PMID:26234751
- Spry2 (sprouty RTK signaling antagonist 2): Spry2<tm1.1Mrt>/Spry2<tm1.1Mrt> PMID:34423857
- Creb3l2 (cAMP responsive element binding protein 3-like 2): Creb3l2<tm1Kaim>/Creb3l2<tm1Kaim> PMID:19767744
- Fign (fidgetin): Fign<fi>/Fign<fi>
- Gata3 (GATA binding protein 3): Gata3<tm1Jeng>/Gata3<tm1Jeng> PMID:7550312
- Brd4 (bromodomain containing 4): Brd4<Gt(pGT1.8TM)ST132Nimr>/Brd4<+> PMID:11997514
